Organism: Homo sapiens
Source: Enrichr library Rummagene transcription factors
Set type: gene sets mined from supplementary tables of open-access papers
Resource: https://rummagene.com/

Genes (424):
KDM1B, ERBB2, PROCA1, BRCA1, MPZL1, ETS2, SERPINB9, BNIP3L, SOX13, CYCS, NOMO3, SEPHS1, FRAT2, SHFL, GTPBP3, VSNL1, USP8, DUSP7, RRM1, FGF2, LTBP4, SMAGP, HNRNPA1L3, TMEM35B, ZNF821,
NFATC3, GLI1, BTG3, RPS16, ANXA2P2, ARHGEF3, UTP25, MBOAT7, CXCL5, PLEKHG5, ATXN7, TP53BP1, LRAT, RANBP9, EXO5, EIF5AL1, PROM1, EIF4EBP2, LSM10, CLCN3, FOXI3, SLC2A3, ADD3, CAMK2N1, USP44,
FZD2, PPP1R13L, SF3B4, ERLIN1, MFN2, IFT81, RTKN, PGM2L1, CLK1, APPL2, ARHGEF2, NAXE, SLC18A2, COL18A1, CDYL, IDS, RBCK1, GAK, MARVELD3, CASP8AP2, LINGO1, RRAS2, FANCC, SACK1B, C1RL,
AP3B2, FMR1, KANK1, SESN2, SET, CDC25A, PCDH11X, SF3A3, TRPM4, IGSF21, MADD, GTF2IRD1, SLC2A14, RARG, HNRNPA1L2, ZNF48, SESN3, SLC7A8, ZNF668, TRIM68, IRS2, SUCLA2, LRBA, LRRC59, POLA2,
GCFC2, SLC12A9, CDHR3, CERK, LRFN3, CHAC1, PTPRJ, TUBB2A, UQCRHL, POFUT3, PYCARD, TLE3, ATXN2, STAT6, MB21D2, APPL1, NCDN, PIK3AP1, RPS12, SMAD3, UNC13A, ZNF445, MORN4, NOMO1, ZC3HAV1,
BLCAP, MDK, CGNL1, CTAGE4, TRIM33, CXCL6, CASP8, SMARCD2, TRIP10, MID1IP1, HAPLN3, ST13P5, SFR1, SMARCA5, ATL1, SIN3A, USP22, CHEK1, IRF3, LARS2, VEZF1, PRDM11, STXBP5, PSMD11, HDAC8,
CTSZ, NELL2, PEAK1, NIPSNAP3B, CAPG, VWA8, CTAGE15, AR, FBXW11, MON1A, GMCL2, ZNF532, RAD52, PRMT7, OLA1, ANTXR2, DCLRE1C, TRIM46, ST13, ARG2, TMEM98, SCARA3, DZIP1, ARRB1, NECTIN1,
RTKN2, SPRY1, GPX1, BCAT1, GALNT3, IGF2BP3, BCAR1, SYNE4, CDC26, PRSS16, ERCC2, KPNA1, PTER, AEBP1, TMEM9, NKIRAS2, SPINDOC, NOMO2, MRPS12, SNX9, CYB5R1, ETNK2, FTL, MMP24, KRT8,
DUSP5, ZFP36, TCF7L1, ST13P4, ATP2A2, IGDCC4, ARID4A, ATF7IP, GABRB3, ZBTB7B, FANCF, ERBIN, ACTC1, ARHGEF10L, DLGAP4, ENTPD4, CTAGE1, RIMKLB, ARHGAP45, PPP1R9B, IGF2BP1, MEF2A, OCIAD2, DYM, NUP62,
KPTN, CMAS, MIA2, UBAP2L, NMI, ANXA6, ZNF777, ZFP36L1, SLC31A1, IGSF8, AGBL5, EMP2, CTNND1, TSLIG3B, BRWD3, BNIP3, RASGRP2, ARHGAP8, DEDD2, CLMP, CACNG7, DCTN4, S100PBP, RNASET2, TMC6,
MAP3K3, ACVR1, NRARP, DHPS, PCDHGB6, TPM4, UQCRH, PTPN2, RARA, FAM120B, PLEC, TSC22D1, TWSG1, ST14, STAU2, CTTNBP2, PDCL3, CYB561, CHCHD5, CIAO3, STIP1, MGA, ZFTRAF1, APPBP2, HARS2,
AMOTL1, CCNL1, FER, TMEM60, ARHGEF4, PGP, ID3, PCDH11Y, PPM1A, ETV1, MYO1C, EPB41L1, YARS2, FGFR1, MGAT1, TARS1, ID1, CMBL, NECTIN2, PLAUR, NTM, CTTN, ASPHD2, RGP1, ARID4B,
ANXA2, GMCL1, FAR2, HDHD5, ACSL3, DLAT, PKN3, CCDC85B, AXL, SLC35C1, ENGASE, ZNF786, FCGRT, TMTC1, BAZ2A, ANKMY2, VPS72, PTPRF, EIF5B, TRNAU1AP, MBLAC2, MRPL33, CNOT2, SMYD2, ADCY9,
PDS5B, ZNF483, REC8, SLC43A3, NBEAL1, SMC1A, GSE1, MSI1, COMMD7, KDR, GABARAPL1, PSMA1, NAGA, HMCN2, RBM47, SBK1, ARFGAP2, ARAP3, CACHD1, NLGN4X, SLC4A7, SMG9, CTDSP1, CUL3, CDH11,
MYB, CUEDC1, SLC4A2, TMPO, PPP5C, FAM161A, CTAGE8, KLHDC3, SUMO1, MLLT11, FLNB, DIXDC1, TPST2, FSTL1, PUM1, LMNB2, SEPTIN9, ROR1, PPARGC1B, MYH9, NLGN4Y, ULK2, DAPK1, TRNP1, DSE,
KCNK5, LMNA, MGAT3, PTK7, STAT2, ZSCAN10, TUBB2B, IRF1, RASL11B, CTAGE9, TSEN15, LHFPL2, EIF5A, ABHD10, HAUS4, STOM, EPRS1, POC1B, DMKN, FOXO4, RCOR2, BCL2L12, ZNF689, SHMT2, MOB3B,
ZFP42, SRSF4, PLK4, BCOR, JPH4, GNPAT, ZNF496, JAM2, FAM169A, CACNG8, HNRNPA1, TMEM267, PRKD2, JAG1, NIPSNAP3A, GABARAPL3, SGPP1, SETSIP, CADM4, ADAR, HOMER3, CCDC117, SVIL, CTAGE6

Set: PMC9911396-41467 2023 36178 MOESM11 ESM.xlsx-Sheet1-Genes In 10Kb Vicinity Of ZBTB12 ChIP-seq Peaks Hic ZBTB12
Study: PMC9911396
